microRNA set: cerebellar Purkinje cell-granule cell precursor cell signaling involved in regulation of granule cell precursor cell proliferation
Species: Homo sapiens
Database: miEAA, miRPathDB GO Biological process mature

microRNAs (2):
hsa-miR-125b-5p hsa-miR-326
